Organism: Gallus gallus
Source: Gene Ontology annotations
Aspect: molecular function
Evidence codes: IBA biological aspect of ancestor; IEA electronic annotation; ISS sequence or structural similarity

Genes annotated directly (5):
- DUSP10 (dual specificity phosphatase 10): enables, IEA
- MAPK8IP1: enables, IBA
- MAPK8IP3: enables, IBA
- RNF13 (ring finger protein 13): enables, ISS; IEA
- DUSP16 (dual specificity phosphatase 16): enables, IEA

GO term: JUN kinase binding
Binding to JUN kinase, an enzyme that catalyzes the phosphorylation and activation of members of the JUN family.
Identifier: GO:0008432
Synonyms: JNK binding
Parent terms: is a protein kinase binding
